Organism: Homo sapiens
Source: Enrichr library Rummagene signatures
Set type: gene sets mined from supplementary tables of open-access papers
Resource: https://rummagene.com/

Labelled down (216):
A1BG, ABHD4, ACSL1, ADCY3, ADCY7, AGPAT2, AMIGO1, AMPD2, ANKRD39, ANP32A, ANP32CP, ANTKMT, ARHGAP30, ARHGAP45, ARHGAP9, ARHGEF2, ATOSB, ATP5IF1, ATP8A2, AVPI1, B4GALT1, BCAT1, BCL11B, BCL9L, BMAL2,
BPGM, CA2, CALM3, CAMKK1, CAPG, CCDC134, CCHCR1, CD248, CD7, CD79B, CDC25B, CDC34, CDC6, CDKN1B, CEP19, CHEK1, CHMP7, CLPP, CLSPN, CPT1B, CRIP1, CTDSP1, CTDSP2, CTNNA1, CXCR3,
CYRIA, DAGLB, DBP, DDIT3, DNASE2, DNPH1, DPEP3, DUSP2, EEIG1, EFCAB7, EHD1, ELL3, FAM13A, FAM217B, FAM78A, FMC1, FMC1-LUC7L2, FMNL1, FOXN3, GLMP, GNL1, GPR146, GPR35, GRPEL2, GSE1,
HDAC5, HDC, HMMR, HNF1A, IER5, IFFO2, IGIP, IL27RA, ING5, INKA1, IPPK, ITPKB, KCNJ12, KCNJ13, KCNJ18, KCTD12, KDM8, KIAA1671, KLF11, KLF13, KLHL18, LASP1, LBH, LEKR1, LPAR2,
LPAR5, LRRC8A, LRRC8D, LY86, LYPD3, MANBA, MAP2K3, MAP3K2, MFNG, MGAT1, MID1IP1, MKNK2, MRPL2, MRPS6, MRTFA, MYCBP2, N4BP3, NDUFC2, NDUFC2-KCTD14, NHEJ1, NLRC3, NR3C1, NUDT16L1, OGA, ORAI2,
OVGP1, PASK, PC, PDK2, PDXP, PFKFB3, PGGHG, PGLYRP2, PHF21A, PHF23, PIK3R5, PIP5K1B, PIWIL4, PLAG1, PLEC, PLEKHA2, PLEKHO1, POLR3G, POU2AF1, PPM1N, PPP1R14B, PRRC2B, PTDSS2, RAB36, RASSF3,
RBM38, RETREG2, RGS19, RHEBL1, RHOF, RILPL2, RNASE6, RNF166, RSPH3, RTN4R, S1PR4, SACK1F, SBK1, SCNM1, SERHL, SERHL2, SERTAD2, SESN2, SGTB, SH2D4A, SH3TC1, SIK2, SIPA1, SLC22A15, SLC26A4,
SLC7A1, SLCO3A1, SMG5, SMURF2, SOX12, SPRY1, ST6GALNAC6, STARD10, STX6, SUMO3, TAGLN2, TBXA2R, TCF7, TIPE1, TMEM223, TMSB10, TNFRSF1A, TOP2A, TPPP, TRIM24, TRIM35, TRIP10, TRO, TRPM2, TSC2,
TSHZ1, TSPAN14, TYMS, UBL4A, UBTF, UNC119B, WASF2, XXYLT1, YPEL2, ZBTB18, ZBTB3, ZBTB40, ZC3H12A, ZDBF2, ZNF664, ZNF786

Gene list: PMC7605554-media-2.xlsx-DEGs Specific For Each Wave-Early Down CD8 Specific
Study: PMC7605554
